Organism: Rattus norvegicus
Source: miEAA, GO Annotations indirect mature

microRNAs (3):
- rno-miR-135a-5p
- rno-miR-146a-5p
- rno-miR-146b-5p

microRNA set: positive regulation of hemoglobin biosynthetic process (GO:0046985)
